Organism: Caenorhabditis elegans
Source: TF2DNA, genes with a predicted binding site upstream (part 1 of 2)

Predicted targets (5107):
21ur-12313, 21ur-12634, 21ur-13277, 21ur-14916, 21ur-2108, 21ur-4153, 2RSSE.2, aakb-2, aakg-5, aars-1, abce-1, abcf-1, abhd-11.2, abhd-12, abi-1, abl-1, abtm-1, abu-1, abu-10, abu-14, abu-15, abu-8, abu-9, AC8.10, AC8.12,
AC8.3, AC8.7, acbp-3, acbp-5, acd-5, acdh-3, ace-3, acl-1, acl-13, acl-3, aco-1, acox-1.4, acp-6, acr-2, acr-20, acr-25, acr-9, acs-1, acs-13, acs-20, acs-24, act-2, act-4, act-5, acy-2,
acy-3, adh-1, adh-5, adss-1, adt-1, aex-5, aexr-1, affl-2, agl-1, agr-1, ags-3, agt-2, AH10.2, AH10.4, AH9.1, aha-1, ahr-1, air-1, air-2, ajm-1, akap-17A, akt-2, aldo-2, alg-2, alg-3,
algn-13, algn-5, algn-6, alh-5, alh-6, alkb-7, alr-1, amt-2, amt-4, ani-1, anp-1, ant-1.1, apb-1, apb-3, apc-1, apm-1, appg-1, aps-1, aptf-2, aqp-1, aqp-12, aqp-4, aqp-6, aqp-7, aqp-8,
arc-1, arf-5, arf-6, arg-1, argk-1, ark-1, arl-1, arle-14, arp-1, arp-11, arrd-1, arrd-21, arrd-22, arrd-6, arrd-9, arx-2, arx-5, arx-6, arx-7, asb-1, asd-1, asd-2, asg-1, asic-2, asm-3,
asna-1, asns-1, asns-2, asp-1, asp-15, asp-17, asp-19, asp-6, asp-8, ast-1, atf-4, atf-8, atfs-1, atg-10, atg-16.1, atg-18, atg-2, atg-3, atg-4.1, atl-1, atm-1, atp-1, atp-5, attf-2, attf-3,
attf-6, ave-1, avr-15, B0001.2, B0035.21, B0041.5, B0041.8, B0207.6, B0212.6, B0218.7, B0228.6, B0238.15, B0244.11, B0244.5, B0250.18, B0250.5, B0250.7, B0261.6, B0261.8, B0272.3, B0273.1, B0281.3, B0281.4, B0303.4, B0310.3,
B0334.20, B0348.1, B0361.4, B0361.9, B0379.1, B0393.5, B0403.3, B0403.6, B0410.1, B0416.4, B0432.10, B0454.5, B0462.5, B0495.5, B0495.9, B0507.7, B0524.6, B0546.4, B0554.4, B0554.7, B0563.6, B0563.7, B0563.8, B0564.2, B0564.6,
B0564.9, bath-2, bath-21, bath-23, bath-27, bath-29, bath-4, bath-44, bath-46, bath-5, bath-7, bath-9, bbs-9, bca-1, bcat-1, bcc-1, bcl-11, bcmo-2, BE10.4, bec-1, bed-1, bed-3, best-11, best-18, bet-1,
bet-2, bgnt-1.4, bir-1, bli-6, blos-1, blos-2, blos-4, bltp-3B, bra-2, brd-1, bro-1, brp-1, btb-10, btb-11, btb-18, btb-19, btb-20, btb-4, btbz-2, btf-1, bub-1, bub-3, bus-12, bus-17, bus-19,
bus-4, C01A2.9, C01B10.9, C01B4.7, C01B7.3, C01C4.2, C01F1.5, C01F6.14, C01G10.1, C01G10.10, C01G10.9, C01G12.13, C01G12.7, C01G6.3, C01G6.4, C01G8.1, C02B10.6, C02B4.3, C02B8.1, C02B8.3, C02B8.7, C02E7.6, C02E7.8, C02H6.1, C03A3.2,
C03A7.12, C03A7.13, C03B1.2, C03B1.6, C03C10.7, C03H5.4, C03H5.6, C04A11.2, C04B4.2, C04E12.2, C04E6.8, C04E7.5, C04F12.8, C04F5.9, C04F6.7, C04H5.7, C05A9.2, C05B5.12, C05B5.17, C05C10.3, C05C10.7, C05C12.5, C05C12.6, C05D11.13, C05D12.1,
C05D12.7, C05D9.9, C05E4.7, C06A1.6, C06A1.7, C06A5.2, C06A5.3, C06A6.2, C06C3.9, C06C6.1, C06E2.5, C06E7.4, C06G3.3, C06H2.7, C06H5.6, C06H5.8, C07A9.5, C07A9.9, C07G1.7, C07H6.2, C07H6.9, C08B6.8, C08E8.1, C08F1.10, C08F11.7,
C08F8.2, C08F8.3, C08G5.6, C09B9.85, C09E7.4, C09E7.5, C09F12.2, C09G5.7, C09H10.9, C10A4.6, C10A4.9, C10G11.6, C10G8.2, C11E4.6, C11G10.2, C13A10.1, C13A2.2, C13A2.4, C13B4.1, C13B9.2, C13F10.6, C13F10.7, C14A6.6, C14B1.3, C14B1.7,
C14C11.7, C14C6.13, C14C6.3, C14E2.11, C14E2.3, C14E2.6, C14H10.3, C15B12.3, C15C6.2, C15C6.3, C15C8.4, C15C8.5, C15C8.7, C15F1.5, C15H11.1, C15H11.11, C15H9.9, C16A11.10, C16A3.2, C16A3.6, C16B8.2, C16C10.13, C16C10.4, C16C8.11, C16C8.12,
C16C8.14, C16C8.16, C16C8.19, C16C8.5, C16C8.9, C16D9.8, C16D9.9, C16E9.2, C17B7.12, C17B7.4, C17C3.24, C17D12.9, C17E4.1, C17E4.11, C17E7.4, C17E7.9, C17F4.2, C17G1.5, C17G10.6, C17H11.2, C17H12.2, C18A11.4, C18A3.7, C18B12.4, C18B2.4,
C18E9.8, C18F10.2, C18G1.8, C18H7.1, C18H7.11, C18H7.13, C18H7.14, C18H7.7, C23G10.1, C23G10.10, C23H4.6, C24A11.2, C24A3.2, C24B9.3, C24D10.2, C24D10.4, C24D10.6, C24F3.2, C24G6.8, C24H10.2, C24H10.3, C24H12.12, C24H12.4, C25A1.15, C25A11.2,
C25F6.1, C25F9.10, C25F9.2, C25F9.6, C25G4.2, C25H3.14, C25H3.16, C26B2.7, C26B9.3, C26C6.10, C26D10.3, C27A7.5, C27C7.5, C27D6.1, C27D6.11, C27D8.2, C27D9.2, C27F2.10, C27F2.4, C27F2.7, C27H2.2, C27H5.2, C27H5.6, C28A5.1, C28C12.11,
C28D4.7, C28G1.10, C29A12.1, C29E4.12, C29E4.15, C29F3.3, C29F3.7, C29F9.12, C29F9.2, C30A5.10, C30A5.16, C30E1.6, C30F12.2, C30G4.2, C30G4.4, C30G4.7, C31C9.7, C31E10.4, C31H2.3, C32A9.1, C32E8.12, C32E8.9, C32F10.4, C32F10.8, C32H11.3,
C33A11.2, C33A12.3, C33B4.2, C33B4.4, C33C12.1, C33E10.1, C33E10.10, C33F10.1, C33F10.11, C33G3.5, C33G3.6, C34B2.11, C34B4.2, C34C12.2, C34D4.2, C34E11.2, C34F6.1, C34F6.7, C35A5.3, C35C5.10, C35D10.7, C35D6.3, C35D6.4, C36A4.4, C36B1.13,
C36B7.2, C36C5.12, C36C9.5, C36F7.5, C37A2.8, C37A5.7, C37C3.9, C37E2.2, C37H5.14, C37H5.5, C38C3.6, C38C3.8, C38D9.8, C38H2.2, C39B5.14, C39E9.7, C39E9.8, C39F7.1, C40A11.4, C40C9.3, C41A3.2, C41D11.4, C41G7.7, C41H7.2, C42C1.8,
C42D8.9, C43C3.4, C43D7.8, C43E11.9, C43F9.11, C44B12.6, C44B9.2, C44C10.3, C44E12.1, C44H4.6, C44H9.5, C44H9.7, C45B11.2, C45B11.9, C45B2.6, C45E1.5, C45E5.3, C45G9.4, C45H4.14, C46A5.4, C46E10.2, C46E10.8, C46F11.4, C46F2.1, C46G7.5,
C46H11.10, C46H3.2, C47A10.16, C47D12.2, C47E8.3, C47F8.1, C47F8.3, C47G2.3, C47G2.4, C48B4.11, C48B6.10, C48B6.4, C48D1.1, C48E7.1, C49A9.6, C49C3.20, C49C3.8, C49F5.3, C49F5.5, C49F5.6, C49G7.12, C50A2.3, C50B6.3, C50B8.4, C50C3.5,
C50D2.2, C50D2.6, C50F2.2, C50F2.7, C50F4.4, C50H2.13, C52A10.3, C52A11.5, C52B11.4, C52E2.2, C52E2.3, C52G5.2, C53A3.3, C53A5.11, C53B4.2, C53D5.5, C53D6.10, C53D6.5, C53D6.8, C54D10.5, C54E10.3, C54E4.1, C54F6.6, C54G6.2, C54G6.3,
C54G7.1, C54H2.4, C55A6.1, C55B7.11, C55C2.3, C55C3.2, C55C3.4, C55C3.7, C55C3.8, C56E10.3, C56G2.5, C56G3.2, caap-1, cab-1, cacn-1, cal-5, cal-8, calu-2, cand-1, cap-1, capa-1, capg-1, cas-1, cash-1, casy-1,
catp-8, ccch-3, ccct-1, ccdc-12, ccdc-47, ccep-135, cct-1, cct-3, cct-8, CD4.5, CD4.8, cdc-14, cdc-25.1, cdc-25.3, cdc-37, cdc-48.1, cdc-7, cdd-2, cdf-1, cdh-7, cdk-11.1, cdk-11.2, cdk-14, cdk-2, cdk-4,
cdk-9, cdkr-3, cdl-1, cdt-1, cdt-2, cebp-2, cec-3, cec-5, cec-7, ced-2, ced-4, ceh-14, ceh-16, ceh-17, ceh-22, ceh-31, ceh-32, ceh-34, ceh-38, ceh-45, ceh-53, ceh-62, ceh-83, ceh-88, ceh-99,
cest-12, cest-25, cest-27, cest-29, cest-34, cest-4, cest-5.1, cex-1, cex-2, cey-1, cey-3, cft-1, cfz-2, cgef-1, cgp-1, chc-1, chd-1, chil-11, chil-24, chin-1, chk-1, chk-2, chl-1, chn-1, cho-1,
chpf-2, chs-1, chs-2, cht-2, cht-5, chts-1, chup-1, cids-1, cids-2, cif-1, cisd-3.1, cisd-3.2, cit-1.2, ckb-1, ckb-2, cki-2, cky-1, clc-15, clc-18, clc-23, clc-24, clc-26, clc-28, clc-3, clc-4,
cle-1, clec-1, clec-102, clec-104, clec-108, clec-109, clec-113, clec-136, clec-141, clec-146, clec-147, clec-164, clec-166, clec-167, clec-169, clec-189, clec-193, clec-2, clec-205, clec-218, clec-224, clec-225, clec-228, clec-230, clec-234,
clec-242, clec-244, clec-251, clec-252, clec-254, clec-260, clec-261, clec-265, clec-4, clec-42, clec-44, clec-57, clec-60, clec-67, clec-73, clec-77, clec-79, clec-84, clec-87, clec-91, clec-92, clec-94, clh-3, clic-1, cln-3.2,
clp-10, clp-3, clp-7, clpf-1, clpr-1, clpr-2, cls-2, cls-3, clu-1, cmd-1, cmtr-1, cnc-1, cnc-7, cnc-9, cnd-1, cnep-1, cnk-1, cnx-1, coa-5, cogc-2, cogc-6, coh-1, coh-3, col-101, col-104,
col-106, col-107, col-109, col-111, col-12, col-122, col-126, col-127, col-13, col-130, col-133, col-14, col-149, col-159, col-165, col-173, col-179, col-182, col-186, col-38, col-39, col-45, col-46, col-47, col-48,
col-49, col-52, col-61, col-68, col-69, col-75, col-81, col-84, col-85, col-86, col-9, col-93, col-94, col-95, col-98, col-99, comt-3, comt-5, cope-1, copg-1, coq-3, cor-1, cox-10, cox-4, cox-5B,
cox-6C, cox-7C, cpb-2, cpf-2, cpg-1, cpg-19, cpg-2, cpg-23, cpg-24, cpg-4, cpg-8, cpin-1, cpn-4, cpna-1, cpna-3, cpna-4, cpr-5, cpt-4, cpz-1, cri-1, crim-1, crls-1, crml-1, crn-4, crn-6,
crp-1, crt-1, csb-1, csc-1, csn-2, csp-1, csp-3, csq-1, csr-1, ctbp-1, ctf-18, ctf-4, ctf-8, cth-2, ctn-1, ctnb-1, ctps-1, ctr-9, cts-1, ctsa-4.2, cul-1, cul-3, cup-14, cup-15, cup-5,
cus-2, cut-2, cut-3, cutl-12, cutl-2, cutl-20, cutl-25, cutl-3, cwp-2, cwp-3, cya-1, cyb-2.1, cyb-2.2, cyk-4, cyk-7, cyl-1, cyn-1, cyn-10, cyn-11, cyn-15, cyn-2, cyn-3, cyn-7, cyn-8, cyp-13A1,
cyp-25A4, cyp-25A5, cyp-31A2, cyp-33C11, cyp-33C2, cyp-33C5, cyp-33C7, cyp-34A6, cyp-34A8, cyp-34A9, cyp-35A2, cyp-35A4, cyp-35C1, cysl-2, czw-1, D1005.4, D1007.3, D1054.1, D1069.3, D1081.6, D1086.3, D2005.3, D2005.6, D2007.2, D2023.4,
D2030.12, D2030.7, D2045.7, D2045.9, D2062.13, D2062.5, D2063.1, D2096.13, daam-1, dab-1, dac-1, daf-10, daf-14, daf-16, daf-19, daf-28, daf-41, dagl-2, dao-4, dao-5, dap-1, dars-1, daz-1, dbd-14, dbd-6,
dbd-8, dcap-1, dcs-1, dct-11, dct-16, dct-5, ddb-1, ddl-1, ddl-2, ddl-3, ddn-3, ddr-2, ddx-23, ddx-46, deb-1, dgat-2, dgk-1, dgk-3, dgn-1, dgn-2, dgn-3, dhcr-7, dhfr-1, dhgd-1, dhhc-12,
dhhc-4, dhhc-7, dhhc-8, dhs-1, dhs-13, dhs-15, dhs-2, dhs-21, dhs-28, dhs-5, dib-1, did-2, dim-1, din-1, dip-2, dis-3, div-1, djr-1.1, dkc-1, dkf-2, dlat-1, dlc-1, dlc-3, dlc-4, dlc-5,
dlhd-1, dlk-1, dlst-1, dmd-10, dmd-5, dmd-8, dmd-9, dmsr-12, dmsr-3, dmsr-4, dmsr-5, dna-2, dnbp-1, dnc-3, dnj-12, dnj-19, dnj-20, dnj-22, dnj-29, dnj-30, dnj-4, dnj-5, dnj-8, dnj-9, dnsn-1,
dod-22, dop-6, dos-2, dot-1.1, dpf-3, dpff-1, dph-1, dph-7, dpl-1, dpm-1, dpsm-1, dpy-10, dpy-14, dpy-17, dpy-23, dpy-4, dpy-6, dpy-8, dpy-9, dpyd-1, drag-1, drl-1, drsh-1, dsb-1, dsl-2,
dsl-3, dsl-5, dsl-6, dss-1, duox-2, dus-2, dut-1, duxl-1, dvc-1, dve-1, dyf-1, dyf-11, dyf-17, dyf-5, dyf-6, dylt-1, dys-1, E01G6.1, E02C12.6, E02H1.1, E02H9.3, E02H9.4, E03H4.3, E03H4.4, E03H4.8,
E04F6.10, E04F6.12, E04F6.9, eak-3, ears-2, eat-5, ebp-2, ech-1.1, ech-1.2, ech-5, eco-1, eea-1, EEED8.2, eef-1A.2, eef-1B.1, eef-1G, eef-2, eelo-2, efl-1, efl-3, efn-4, efr-3, EGAP2.2, EGAP9.4, egc-3,
egg-1, egg-3, egg-5, egg-6, egl-15, egl-21, egl-27, egl-30, egl-4, egl-43, egl-45, egl-8, ego-1, ego-2, ehbp-1, eif-2A, eif-2Balpha, eif-3.C, eif-3.E, eif-3.H, eif-3.I, eif-3.J, ekl-6, elb-1, elf-1,
elks-1, elmd-1, elo-2, elo-3, elo-8, elpc-4, elt-1, emb-27, emb-5, emb-8, emc-6, eme-1, emr-1, emre-1, enee-1, enpp-1, enri-1, enri-2, ent-2, ent-5, ent-6, enu-3.2, enu-3.4, eol-1, eor-2,
epc-1, epg-3, epg-6, ephx-1, epic-2, epn-1, eps-8, ept-1, era-1, eral-1, erfa-1, erfa-3, ergo-1, erh-1, eri-1, eri-5, eri-6, eri-7, erl-1, etfa-1, etfb-1, ethe-1, ets-4, ets-7, evl-14,
evl-18, exc-4, exc-6, exoc-8, exos-1, exos-4.2, exos-7, exp-1, eya-1, F01D5.10, F01D5.2, F01D5.8, F01F1.11, F01F1.3, F01G10.10, F01G10.9, F01G12.6, F01G4.4, F02C12.1, F02C12.3, F02C9.2, F02D10.2, F02D10.6, F02E11.3, F02E9.1,
F02E9.10, F02E9.5, F02H6.2, F02H6.3, F02H6.6, F07A11.1, F07A5.4, F07B10.4, F07B7.2, F07E5.4, F07E5.7, F07E5.8, F07E5.9, F07G11.7, F07G6.5, F08A8.8, F08B4.3, F08B6.1, F08D12.12, F08F3.6, F08G12.5, F08H9.2, F09B12.7, F09B9.4, F09C8.2,
F09E10.5, F09E5.8, F09F7.6, F09F9.5, F09G2.2, F10B5.2, F10C1.1, F10D11.2, F10D11.5, F10D2.10, F10G8.9, F11A5.16, F11A5.5, F11C1.9, F11D11.3, F11D11.6, F11D5.6, F11G11.4, F12A10.8, F12D9.2, F12F6.2, F12F6.8, F13A2.3, F13A2.5, F13A7.14,
F13B12.7, F13B6.1, F13B9.2, F13D11.4, F13D12.5, F13E6.1, F13E9.19, F13E9.9, F13H8.8, F14B4.1, F14B6.3, F14B6.6, F14D2.19, F14D7.18, F14D7.8, F14F9.4, F14F9.8, F14H12.6, F14H3.4, F14H3.6, F14H8.8, F15A4.10, F15A4.2, F15D3.9, F15E6.5,
F15G9.5, F16B12.4, F16B12.6, F16B4.6, F16C3.4, F16G10.7, F16H6.4, F16H6.7, F16H6.8, F16H6.9, F17B5.10, F17B5.8, F17C11.1, F17E9.4, F17H10.1, F17H10.2, F18A1.7, F18A11.5, F18A12.2, F18A12.7, F18C5.5, F18G5.6, F18H3.1, F18H3.4, F19B10.1,
F19B10.10, F19B10.5, F19B2.6, F19B2.7, F19B6.3, F19G12.11, F19G12.2, F19G12.3, F20B10.3, F20B6.5, F20D1.3, F20E11.5, F21A3.2, F21A3.3, F21A9.2, F21C10.3, F21C10.7, F21C3.6, F21D12.2, F21D5.7, F21F3.6, F21G4.5, F21H7.2, F22B3.5, F22B3.7,
F22B5.4, F22B7.9, F22E12.1, F22E12.3, F22E5.11, F22E5.17, F22E5.9, F22F1.2, F22G12.4, F22H10.5, F22H10.6, F23A7.5, F23A7.8, F23B12.1, F23B2.7, F23F12.3, F23H11.2, F23H11.5, F25B5.3, F25B5.6, F25E5.8, F25G6.9, F25H2.7, F26A1.8, F26E4.4,
F26F12.2, F26F12.3, F26F12.8, F26F2.7, F26F4.2, F26F4.5, F26G5.1, F26H9.5, F27C1.4, F27D4.7, F27D9.4, F27E5.5, F28A10.5, F28A10.7, F28B1.4, F28B1.5, F28B1.9, F28B12.1, F28B3.6, F28C10.4, F28D1.6, F28E10.4, F28F8.7, F28F8.9, F28F9.2,
F28F9.3, F28H6.4, F29A7.3, F29A7.4, F29A7.6, F29B9.12, F29B9.7, F29C4.4, F29D10.1, F29D10.2, F30A10.15, F30A10.9, F30F8.1, F30F8.10, F31A3.3, F31A3.5, F31B9.2, F31B9.4, F31D4.2, F31F4.1, F31F4.11, F31F6.3, F32A5.4, F32A7.8, F32B5.7,
F32D1.11, F32D1.7, F32D8.13, F32H2.10, F32H5.1, F33D11.10, F33D11.7, F33E2.4, F33E2.5, F33G12.3, F33H2.3, F33H2.6, F34D10.8, F34D6.1, F34H10.3, F34H10.4, F35C11.2, F35C11.3, F35C5.1, F35D11.1, F35D2.3, F35E2.2, F35E8.1, F35E8.2, F35E8.4,
F35E8.6, F35F10.5, F35F11.2, F35G12.7, F35G2.1, F35H8.1, F35H8.4, F36A2.9, F36A4.3, F36D1.13, F36D1.14, F36D3.1, F36D3.16, F36D3.8, F36F2.7, F36G9.3, F36H12.10, F37A8.2, F37B12.3, F37B4.10, F37C12.18, F37C12.21, F37C4.5, F37F2.2, F38A1.15,
F38A1.6, F38A1.8, F38B6.2, F38B6.6, F38B6.7, F38H12.5, F39B2.3, F39B2.5, F39E9.1, F39G3.3, F39H11.1, F39H2.3, F40E10.5, F40E3.5, F40E3.6, F40F4.7, F40G12.11, F40G12.6, F40G12.9, F40G9.12, F40G9.18, F40G9.5, F40G9.6, F40G9.9, F41C6.2,
F41C6.7, F41D3.8, F41D3.9, F41E6.12, F41G3.3, F41G4.4, F41H10.5, F41H8.2, F42A10.5, F42A10.6, F42C5.9, F42D1.4, F42G2.7, F42G4.2, F42G4.6, F42G4.7, F42H10.2, F42H10.3, F42H11.1, F43C11.11, F43C9.2, F43E2.9, F43G6.10, F43G6.16, F43G6.7,
F43G9.4, F43H9.3, F44A6.4, F44B9.2, F44B9.5, F44D12.10, F44D12.8, F44E2.4, F44E2.6, F44E5.15, F44E5.2, F44E5.3, F44E7.4, F45D11.1, F45D11.5, F45D3.2, F45D3.4, F45E1.2, F45E10.2, F45F2.10, F45H10.2, F46B6.6, F46C3.6, F46C5.2, F46E10.3,
F46F2.3, F46F5.15, F46F5.8, F46H5.2, F46H5.3, F46H5.7, F47B7.6, F47D2.11, F47F2.1, F47F2.2, F47G3.1, F47G3.4, F47G4.5, F47G6.3, F47G9.6, F48A11.4, F48C1.11, F48C1.3, F48C5.2, F48D6.4, F48E3.9, F48E8.4, F48E8.8, F48F7.6, F48G7.5,
F49B2.3, F49C12.9, F49C5.11, F49C5.12, F49C5.3, F49C5.9, F49D11.2, F49E10.2, F49E10.4, F49E11.7, F49E2.5, F49E8.6, F49F1.7, F49F1.8, F49F1.9, F52B10.3, F52B11.2, F52B5.2, F52B5.7, F52C6.12, F52C6.13, F52C6.3, F52C6.4, F52D2.12, F52E1.17,
F52F12.9, F52H2.5, F53A2.3, F53B1.2, F53B1.3, F53B1.9, F53B2.1, F53B3.5, F53C11.5, F53C3.11, F53E10.6, F53E4.1, F53F1.4, F53F4.11, F53F4.15, F53F8.3, F53F8.5, F53G12.4, F53H1.3, F53H1.4, F53H2.3, F53H4.4, F53H4.6, F54B11.8, F54B3.4,
F54C8.6, F54C8.7, F54C9.7, F54D1.1, F54D10.5, F54D11.4, F54D12.11, F54D12.4, F54D5.2, F54D5.3, F54D5.5, F54D5.9, F54E12.2, F54E2.1, F54E2.2, F54E2.4, F54F7.6, F54H12.7, F54H12.8, F55A11.6, F55A11.8, F55A12.6, F55B11.2, F55B12.10, F55C7.2,
F55C9.14, F55D12.6, F55E10.5, F55F10.1, F55F3.4, F55F8.3, F55G1.6, F55H2.5, F55H2.8, F56A11.4, F56A11.5, F56A4.12, F56A4.3, F56A8.4, F56A8.5, F56A8.8, F56B3.11, F56B3.4, F56C11.3, F56C11.5, F56C9.3, F56C9.6, F56D2.2, F56D2.8, F56D6.6,
F56F11.1, F56F11.2, F56F11.4, F56F4.8, F56H6.1, F56H6.13, F56H9.6, F56H9.8, F57A10.4, F57A8.1, F57B10.8, F57C12.2, F57C2.4, F57C7.4, F57G12.1, F57G9.3, F57H12.6, F58A3.4, F58A4.2, F58A4.6, F58D12.3, F58D2.4, F58D5.2, F58D5.7, F58D5.9,
F58F6.3, F58F9.11, F58G1.7, F58G1.9, F58H1.5, F58H1.7, F58H1.8, F59A1.11, F59A1.13, F59A1.16, F59A2.5, F59A7.12, F59A7.2, F59A7.5, F59A7.8, F59B1.10, F59B1.8, F59B2.12, F59B2.15, F59B8.1, F59F5.7, fahd-1, famh-136, fan-1, farl-11,
fat-2, fath-1, fau-1, fbp-1, fbxa-100, fbxa-102, fbxa-104, fbxa-111, fbxa-133, fbxa-134, fbxa-154, fbxa-155, fbxa-161, fbxa-168, fbxa-17, fbxa-171, fbxa-184, fbxa-197, fbxa-20, fbxa-206, fbxa-210, fbxa-213, fbxa-215, fbxa-22, fbxa-220,
fbxa-23, fbxa-25, fbxa-29, fbxa-3, fbxa-31, fbxa-39, fbxa-42, fbxa-45, fbxa-53, fbxa-56, fbxa-64, fbxa-69, fbxa-78, fbxa-79, fbxa-8, fbxa-90, fbxb-1, fbxb-10, fbxb-100, fbxb-103, fbxb-11, fbxb-111, fbxb-112, fbxb-115, fbxb-12,
fbxb-13, fbxb-14, fbxb-17, fbxb-21, fbxb-30, fbxb-34, fbxb-45, fbxb-48, fbxb-59, fbxb-62, fbxb-64, fbxb-69, fbxb-7, fbxb-70, fbxb-71, fbxb-79, fbxb-83, fbxb-86, fbxb-97, fbxc-14, fbxc-15, fbxc-16, fbxc-17, fbxc-18, fbxc-20,
fbxc-23, fbxc-28, fbxc-29, fbxc-33, fbxc-34, fbxc-36, fbxc-44, fbxc-48, fbxc-50, fbxc-58, fbxl-2, fcho-1, fdx-2, fem-2, fer-1, ferl-1, fezf-1, fib-1, figl-1, fil-1, fil-2, fipp-1, fipr-17, fipr-18, fipr-19,
fipr-2, fipr-20, fipr-28, fipr-29, fkb-2, fkb-6, fkh-6, flad-1, flap-1, flcn-1, fld-1, flh-1, flh-3, fli-1, fln-1, flp-12, flp-13, flp-15, flp-18, flp-2, flp-28, flp-3, flp-8, flr-1, flwr-1,
fmi-1, fmo-5, fntb-1, fog-1, fog-3, folt-2, fozi-1, fpn-1.1, fpn-1.3, frh-1, frm-1, frm-10, frm-5.1, frm-7, frm-8, frpr-10, frpr-13, frpr-19, ftr-1, ftt-2, fubl-1, fubl-3, fzo-1, fzy-1, gab-1,
gad-1, gap-2, gar-2, gars-1, gas-1, gba-1, gbas-1, gbb-2, gbh-1, gck-4, gcn-1, gcp-2.1, gcy-18, gcy-23, gcy-33, gcy-4, gda-1, gdh-1, gei-13, gen-1, ger-1, gex-2, gex-3, gex-4, gfi-3,
gfl-1, gid-7, gid-8, gla-3, glb-1, glb-11, glb-18, glb-29, glb-5, glb-6, gld-1, gld-2, gld-3, gldi-2, gldi-6, gldr-2, glh-2, glh-3, gln-3, gln-5, gln-6, glo-1, glr-2, glr-6, glr-7,
glt-1, gly-10, gly-14, gly-16, gly-17, gly-6, gly-7, gmd-2, gmeb-1, gmn-1, gmpr-1, gmps-1, gna-2, gnrr-5, gos-28, gpa-3, gpa-7, gpaa-1, gpb-2, gpcp-2, gpd-1, gpd-2, gpd-3, gpd-4, gphr-1,
gpi-1, gpla-1, gplb-1, gpn-1, gpr-1, gpr-2, gpx-4, gras-1, grd-14, grd-2, grd-3, grd-8, grd-9, grh-1, grl-10, grl-16, grl-19, grl-21, grl-25, grl-26, grl-27, grl-6, grl-7, gsox-1, gsp-2,
gsp-3, gsr-1, gst-10, gst-11, gst-12, gst-17, gst-20, gst-27, gst-37, gst-38, gst-44, gst-7, gtbp-1, gtf-2A2, gtf-2H2C, gtf-2H3, gtf-2H4, gtnt-21, gtnt-22, gtnt-26, gtnt-27, gtnt-28, gtnt-30, gtnt-31, gtnt-35,
gtnt-45, gtnt-49, gtnt-57, gtnt-8, gtnt-9, guk-1, gur-3, gyg-2, H01G02.3, H02F09.2, H04D03.6, H05C05.2, H05C05.4, H06A10.1, H06I04.6, H11E01.2, H11E01.3, H12D21.3, H12I13.1, H12I19.116, H14A12.3, H14E04.2, H14E04.3, H17B01.2, H18N23.2,
H19J13.2, H20E11.1, H20J04.6, H20J04.9, H27M09.5, H28G03.3, H31G24.3, H32K16.2, H35B03.2, H40L08.1, H40L08.3, H42K12.3, hacd-1, hach-1, hal-2, hal-3, haly-1, ham-3, hasp-1, hat-1, hbs-1, hcf-1, hcp-1, hcp-2, hcp-3,
hcp-4, hcp-6, hecd-1, hecw-1, heh-1, hel-1, henn-1, hil-2, hil-3, hil-4, hil-5, hil-7, him-10, him-14, him-18, him-19, him-3, him-4, him-5, him-6, hinf-1, hip-1, hira-1, his-1, his-10,
his-12, his-14, his-15, his-17, his-18, his-19, his-2, his-20, his-21, his-22, his-24, his-26, his-27, his-28, his-29, his-3, his-30, his-31, his-32, his-33, his-38, his-4, his-40, his-43, his-44,
his-45, his-46, his-47, his-49, his-5, his-50, his-51, his-52, his-53, his-55, his-56, his-57, his-58, his-59, his-6, his-60, his-61, his-62, his-63, his-64, his-65, his-66, his-67, his-68, his-7,
his-71, his-72, his-74, his-8, hlb-1, hlh-1, hlh-15, hlh-17, hlh-26, hlh-6, hmg-1.2, hmg-20, hmg-3, hmg-4, hmg-6, hmgr-1, hmit-1.2, hosl-1, hot-9, hpa-2, hpk-1, hpo-18, hpo-2, hpo-35, hpo-40,
hpo-9, hrde-1, hrpf-1, hrpf-2, hrpk-1, hrpl-1, hrpr-1, hrpu-1, hrpu-2, hsf-2, hsp-1, hsp-16.2, hsp-16.20, hsp-16.41, hsp-3, hsp-6, hsp-90, hsr-9, hst-3.2, hst-6, htp-1, htp-2, htz-1, hum-10, hum-4,
hus-1, hut-1, hxk-1, hxk-2, hyl-1, hyl-2, hyls-1, icap-1, icd-2, icp-1, idh-2, idha-1, idhb-1, idhg-1, idpa-1, idpb-1, idpb-2, idpb-3, idpc-1, idpc-3, idpc-7, idpp-1, idpp-2, idpp-5, idpp-7,
idpp-8, ifa-4, ife-3, ife-5, ift-139, ift-43, ift-81, igcm-3, igdb-3, iglr-3, ile-1, ile-2, ima-1, ima-2, imb-2, immp-2, immt-1, immt-2, ina-1, ins-16, ins-24, ins-26, ins-28, ins-29, ins-30,
ins-32, ins-33, ins-36, ins-4, ins-5, insc-1, ints-1, ints-5, ints-8, ints-9, inx-12, inx-14, inx-22, inx-3, inx-6, ipgm-1, ipla-3, ipla-7, irg-1, irg-3, irg-6, irg-7, irg-8, irk-1, irld-11,
irld-15, irld-16, irld-2, irld-27, irld-31, irld-35, irld-41, irld-46, irld-48, irld-49, irld-50, irld-51, irld-52, irld-53, irld-58, irx-1, iscu-1, isp-1, istr-1, isw-1, isy-1, itm-2, itr-1, ivns-1, ivph-3,
jbts-14, JC8.4, JC8.7, jip-1, jmjc-1, jmjd-3.1, jmjd-4, jun-1, K01A11.1, K01A6.8, K02A2.5, K02A6.3, K02B2.6, K02D10.4, K02D10.8, K02D3.1, K02E11.3, K02E11.4, K02E11.7, K02E11.9, K02E7.10, K02E7.12, K02F3.2, K02F6.3, K02G10.15,
K02G10.5, K03B8.4, K03C7.3, K03H1.13, K03H4.2, K04A8.10, K04C1.3, K04C2.2, K04F1.9, K04G2.9, K04H8.3, K05C4.2, K05C4.4, K05C4.5, K05C4.7, K05C4.8, K05F1.8, K06A1.2, K06A4.10, K06A4.6, K06A5.2, K06B4.4, K06B9.2, K06B9.4, K06H6.2,
K07A1.17, K07A1.4, K07A1.5, K07B1.7, K07C11.7, K07C5.3, K07D4.2, K07F5.7, K07H8.5, K08B12.1, K08B12.3, K08B4.5, K08C9.9, K08D10.10, K08D10.13, K08D10.5, K08D12.3, K08D12.8, K08D8.9, K08D9.4, K08D9.5, K08E3.2, K08E7.8, K08F11.1, K08F4.3,
K08F9.3, K08F9.4, K08H10.10, K08H2.3, K08H2.4, K09B11.4, K09C4.1, K09C4.5, K09C4.9, K09C6.1, K09C6.10, K09C6.3, K09C6.6, K09C6.8, K09E2.1, K09E3.4, K09E3.7, K09E4.4, K09E9.3, K09E9.4, K09F6.10, K09H11.11, K09H11.4, K09H9.1, K09H9.5,
K09H9.7, K09H9.9, K10B3.1, K10B3.5, K10B4.3, K10C2.2, K10C2.6, K10C9.1, K10D11.4, K10D3.6, K10D6.4, K10F12.7, K10G4.10, K11D12.11, K11D2.1, K11E8.7, K11H12.1, K11H3.3, K11H3.4, K12B6.8, K12C11.6, K12C11.7, K12D12.4, K12D12.5, K12D9.1,
K12H6.4, K12H6.6, K12H6.9, kbp-3, kbp-4, kbp-5, kbrl-1, kca-1, kcc-2, kcnl-2, kin-10, kin-16, kin-18, kin-2, kin-20, kin-29, kin-3, kin-32, kin-33, klc-1, klf-1, klp-10, klp-12, klp-15, klp-16,
klp-18, klp-6, kmo-1, knl-3, kqt-3, kup-1, kvs-3, kvs-5, kxd-1, lact-3, lact-7, lact-8, lact-9, laf-1, lag-1, lag-2, lam-2, lap-1, lbp-1, lelo-4, lem-2, let-391, let-4, let-502, let-504,
let-611, let-630, let-70, let-721, lev-11, lex-1, lgc-19, lgc-22, lgc-24, lgc-25, lgc-27, lgc-29, lgc-38, lgc-4, lgc-6, lgg-1, lgl-1, lhfp-4, lhgd-1, lido-12, lido-14, lido-15, lido-17, lido-3, lido-5,
lido-6, lido-7, lido-8, lin-13, lin-15B, lin-18, lin-2, lin-28, lin-29, lin-35, lin-36, lin-38, lin-39, lin-40, lin-42, lin-49, lin-5, lin-53, lin-54, lin-56, lin-8, lin-9, lipl-1, lipl-3, lips-9,
lit-1, lite-1, lmbr-1, lmd-1, lmn-1, lmtr-3, lmtr-5, lntl-1, lon-2, lotr-1, lov-1, lpr-1, lpr-3, lpr-6, lron-14, lron-2, lron-8, lron-9, lrpc-1, lrx-1, lsm-6, lst-5, lst-6, lsy-13, lsy-2,
lsy-27, ltah-1.2, luc-7L3, lury-1, M01B2.12, M01D7.1, M01E5.3, M01G12.9, M01G4.1, M01G5.1, M01H9.2, M01H9.3, M01H9.5, M02A10.1, M02B1.4, M02B7.7, M02D8.3, M02F4.1, M03B6.1, M03C11.6, M04B2.4, M04C9.4, M04D5.3, M04D5.4, M04G7.2,
M05B5.1, M05B5.3, M106.3, M106.8, M117.3, M153.3, M153.5, M18.6, M199.2, M57.3, M60.6, M60.7, M70.2, M79.2, maa-1, mab-21, mab-7, madd-2, madd-3, madf-11, madf-9, maea-1, mafr-1, mag-1, magi-1

Transcription factor: efl-2 (Transcription factor efl-2)
